oculocutaneous albinism type II
Homo sapiens, Alliance of Genome Resources disease annotations

An oculocutaneous albinism that has material basis in an autosomal recessive mutation of the OCA2 gene on chromosome 15q12-q13.

Identifier: DOID:0070096
Synonyms: albinism 2; albinism II; Albinoidism; OCA2; OCA2-RELATED CONDITION; oculocutaneous albinism type 2
Parent terms: is a Nonsyndromic Oculocutaneous Albinism
Evidence codes: IAGP association of genotype and phenotype

Associated genes (2):
- MC1R (melanocortin 1 receptor): implicated, IAGP
- OCA2 (OCA2 melanosomal transmembrane protein): implicated, IAGP PMID:12469324; IAGP PMID:20019752; IAGP PMID:7920637; 2 more
